microRNA set: RIG-I signaling pathway (GO:0039529)
Species: Homo sapiens
Database: miEAA, GO Annotations indirect mature

microRNAs (278):
hsa-let-7a-5p, hsa-miR-101-5p, hsa-miR-106b-3p, hsa-miR-10a-5p, hsa-miR-10b-5p, hsa-miR-1182, hsa-miR-1183, hsa-miR-1226-3p, hsa-miR-124-3p, hsa-miR-1249-5p, hsa-miR-1275, hsa-miR-1285-3p, hsa-miR-1292-3p, hsa-miR-1293, hsa-miR-1296-3p, hsa-miR-1299, hsa-miR-1321, hsa-miR-141-3p, hsa-miR-143-3p, hsa-miR-149-3p, hsa-miR-181b-2-3p, hsa-miR-181b-3p, hsa-miR-1827, hsa-miR-193a-3p, hsa-miR-193a-5p,
hsa-miR-193b-3p, hsa-miR-193b-5p, hsa-miR-1976, hsa-miR-200a-3p, hsa-miR-200b-3p, hsa-miR-200c-3p, hsa-miR-218-5p, hsa-miR-2276-5p, hsa-miR-2355-5p, hsa-miR-25-3p, hsa-miR-26a-5p, hsa-miR-27a-3p, hsa-miR-27b-3p, hsa-miR-299-5p, hsa-miR-3065-3p, hsa-miR-30a-5p, hsa-miR-30b-5p, hsa-miR-30c-1-3p, hsa-miR-30c-2-3p, hsa-miR-30c-5p, hsa-miR-30d-5p, hsa-miR-30e-5p, hsa-miR-3120-5p, hsa-miR-3122, hsa-miR-3124-3p,
hsa-miR-3126-5p, hsa-miR-3128, hsa-miR-3165, hsa-miR-3170, hsa-miR-3174, hsa-miR-3187-5p, hsa-miR-3200-5p, hsa-miR-3202, hsa-miR-324-5p, hsa-miR-34b-3p, hsa-miR-3606-3p, hsa-miR-361-3p, hsa-miR-3613-3p, hsa-miR-3622a-3p, hsa-miR-3622b-3p, hsa-miR-363-5p, hsa-miR-3658, hsa-miR-3663-3p, hsa-miR-3664-3p, hsa-miR-3664-5p, hsa-miR-3667-3p, hsa-miR-3679-3p, hsa-miR-3685, hsa-miR-371a-5p, hsa-miR-371b-5p,
hsa-miR-372-5p, hsa-miR-373-5p, hsa-miR-378a-5p, hsa-miR-378j, hsa-miR-382-3p, hsa-miR-383-3p, hsa-miR-384, hsa-miR-3913-5p, hsa-miR-3929, hsa-miR-412-3p, hsa-miR-4251, hsa-miR-4256, hsa-miR-4267, hsa-miR-4270, hsa-miR-4279, hsa-miR-429, hsa-miR-432-3p, hsa-miR-4323, hsa-miR-4420, hsa-miR-4433a-3p, hsa-miR-4433b-3p, hsa-miR-4441, hsa-miR-4453, hsa-miR-4470, hsa-miR-4478,
hsa-miR-4481, hsa-miR-4483, hsa-miR-4496, hsa-miR-450a-1-3p, hsa-miR-4510, hsa-miR-4522, hsa-miR-4525, hsa-miR-4533, hsa-miR-4538, hsa-miR-4649-3p, hsa-miR-4659a-3p, hsa-miR-4659b-3p, hsa-miR-4665-5p, hsa-miR-4695-5p, hsa-miR-4703-3p, hsa-miR-4708-5p, hsa-miR-4714-3p, hsa-miR-4722-3p, hsa-miR-4722-5p, hsa-miR-4723-5p, hsa-miR-4728-5p, hsa-miR-4738-3p, hsa-miR-4739, hsa-miR-4745-5p, hsa-miR-4750-3p,
hsa-miR-4756-5p, hsa-miR-4766-5p, hsa-miR-4768-3p, hsa-miR-4770, hsa-miR-4782-5p, hsa-miR-4793-5p, hsa-miR-4797-5p, hsa-miR-484, hsa-miR-485-5p, hsa-miR-498-5p, hsa-miR-5009-3p, hsa-miR-5010-5p, hsa-miR-502-5p, hsa-miR-508-5p, hsa-miR-5089-5p, hsa-miR-510-5p, hsa-miR-512-5p, hsa-miR-513a-3p, hsa-miR-513c-3p, hsa-miR-5189-5p, hsa-miR-518c-5p, hsa-miR-521, hsa-miR-526b-5p, hsa-miR-539-5p, hsa-miR-544b,
hsa-miR-548a-5p, hsa-miR-548ab, hsa-miR-548ad-5p, hsa-miR-548ae-3p, hsa-miR-548ae-5p, hsa-miR-548ah-3p, hsa-miR-548aj-3p, hsa-miR-548ak, hsa-miR-548am-3p, hsa-miR-548am-5p, hsa-miR-548ap-5p, hsa-miR-548aq-3p, hsa-miR-548aq-5p, hsa-miR-548ar-5p, hsa-miR-548as-5p, hsa-miR-548au-5p, hsa-miR-548ay-5p, hsa-miR-548b-5p, hsa-miR-548bb-5p, hsa-miR-548c-5p, hsa-miR-548d-5p, hsa-miR-548h-5p, hsa-miR-548i, hsa-miR-548j-3p, hsa-miR-548j-5p,
hsa-miR-548m, hsa-miR-548o-5p, hsa-miR-548w, hsa-miR-548x-3p, hsa-miR-548y, hsa-miR-549a-3p, hsa-miR-5586-3p, hsa-miR-559, hsa-miR-5690, hsa-miR-5698, hsa-miR-5706, hsa-miR-574-5p, hsa-miR-595, hsa-miR-6085, hsa-miR-6088, hsa-miR-6089, hsa-miR-612, hsa-miR-6127, hsa-miR-6128, hsa-miR-6129, hsa-miR-6130, hsa-miR-6133, hsa-miR-616-5p, hsa-miR-619-5p, hsa-miR-625-5p,
hsa-miR-626, hsa-miR-649, hsa-miR-6506-5p, hsa-miR-6510-3p, hsa-miR-6513-5p, hsa-miR-661, hsa-miR-665, hsa-miR-6715a-3p, hsa-miR-6727-3p, hsa-miR-6730-5p, hsa-miR-6734-3p, hsa-miR-6742-5p, hsa-miR-6745, hsa-miR-6747-3p, hsa-miR-6748-5p, hsa-miR-6750-5p, hsa-miR-6751-5p, hsa-miR-6754-3p, hsa-miR-6754-5p, hsa-miR-6756-5p, hsa-miR-6759-3p, hsa-miR-6760-3p, hsa-miR-6765-3p, hsa-miR-6766-5p, hsa-miR-6768-5p,
hsa-miR-6769a-5p, hsa-miR-6769b-5p, hsa-miR-6778-3p, hsa-miR-6785-5p, hsa-miR-6787-3p, hsa-miR-6788-5p, hsa-miR-6793-3p, hsa-miR-6797-5p, hsa-miR-6799-5p, hsa-miR-6802-3p, hsa-miR-6803-5p, hsa-miR-6808-5p, hsa-miR-6813-5p, hsa-miR-6822-5p, hsa-miR-6834-5p, hsa-miR-6839-5p, hsa-miR-6846-3p, hsa-miR-6849-3p, hsa-miR-6855-5p, hsa-miR-6856-3p, hsa-miR-6859-3p, hsa-miR-6860, hsa-miR-6867-5p, hsa-miR-6870-5p, hsa-miR-6875-3p,
hsa-miR-6875-5p, hsa-miR-6876-3p, hsa-miR-6883-5p, hsa-miR-6884-5p, hsa-miR-6888-3p, hsa-miR-6893-5p, hsa-miR-7106-5p, hsa-miR-7109-5p, hsa-miR-7111-5p, hsa-miR-7160-5p, hsa-miR-7162-3p, hsa-miR-759, hsa-miR-765, hsa-miR-766-3p, hsa-miR-766-5p, hsa-miR-7845-5p, hsa-miR-7856-5p, hsa-miR-7977, hsa-miR-8065, hsa-miR-873-3p, hsa-miR-875-3p, hsa-miR-877-3p, hsa-miR-887-5p, hsa-miR-892b, hsa-miR-921,
hsa-miR-939-3p, hsa-miR-940, hsa-miR-942-3p
